Gene set: KCNJ14 IDG ionchannel ARCHS4 coexpression
Species: Homo sapiens
Database: Enrichr library ARCHS4 IDG Coexp
Set type: genes whose expression correlates most with the named gene across public RNA-seq samples
Resource: http://amp.pharm.mssm.edu/archs4

Genes (299):
CHURC1-FNTB, TBC1D20, PGBD1, TTC33, NPFFR1, MRM1, COQ10BP2, GAPDHP2, PBOV1, AC092933.4, FNTB, SCAND2P, RILPL1, RP11-347H15.2, ZNF558, YIPF3, CNGB1, GAPDHP67, Z97634.3, ACTMAP, EFCAB11, TMED10P2, MTHFD2P1, CHST5, CIBAR1P2,
FXYD5, GAPDHP63, HTATSF1P1, GTF2H5, TCP11L1, FAABTP, GAPDHP68, FOXP1, RP11-378G13.2, ETV4, ZNF829, GAPDHP38, ZNF8, C8orf76, PCBD2, OR7D2, RP11-749H20.3, TTPAL, NIFKP4, RP11-726G1.1, ZBTB8A, GPR157, BCDIN3D, ZNF99, XRCC2,
ZSCAN22, VENTXP4, RAB7A, OVOS2P, SHOX, TAS2R64P, ZNF491, RP1L1, ASPA, METTL8, TADA1, TMEM161BP1, ZNF665, AMD1P4, FOXL2NB, PCDHB1, MAP2K3, ELAVL1, CEP43, PSMB1, EIF2S2, SLC35E4, ORMDL1, RP11-386I23.1, PCDHGA6,
OTUD6A, GAPDHP69, PIH1D1, KICS2, C4orf36, KIF6, GTF2IP7, RP11-473P24.2, GAPDHP33, TLCD2, ANKRD26, STPG1, CA5A, ZYG11A, ACTR1B, OLA1P3, BFAR, ZDHHC14, RP11-346I3.2, ELF1, LRRC57, PABPC1P11, STX6, GAPDHP60, TMPRSS11BNL,
COQ10B, CIAO3, ARL10, TMEM213, S100A6, UBE2K, LZTS1, AC073065.3, RP11-617J18.1, PCDHA5, GAPDHP71, MORN3, NEK8, YARS2, KCNG4, PGGT1B, RP1-296G17.3, HEMK1, AC007016.3, ADNP, TMED10P1, RP5-1000K24.2, ZNF266, VTI1A, ZHX1-C8orf76,
NUDT13, PEX12, HNRNPA1P54, CTC-281F24.3, TMEM116, GAPDHP42, QTGAL, GAPDHP1, ONECUT3, SAG, INTS6L, PDE6B, RP11-229P13.2, PGBD4, GAPDHP61, ZBTB25, ZNF26, MMACHC, ZNF793, ZNF71, SUZ12P1, ZNF346, AC156455.2, HCAR1, CRX,
GAPDHP45, HADHA, RP11-628J14.1, RP11-358L22.2, SEMA3A, PROS2P, PANX1, TMED10, CMB9-22P13.1, KIR3DX1, AP006285.1, UTP20, DGKG, ZNF969P, PSMD11, DDX51, ZSCAN21, GPN2, PCDHB13, ALG14, RP11-44N17.1, PKD1L2, BTBD8, GPKOW, ZNF713,
CLYBL, AP4S1, SCLY, GAPDHP39, PRSS27, ZNF527, PNO1, AC008132.13, TAS2R63P, TMEM161B, STX17, GORASP1, ERAL1, MRPL19, SUV39H1, MORC2, MRPS17P1, RNF26, PPCDC, CTD-2521M24.4, RP11-293I14.2, ERCC8, RP11-15G8.1, CYP20A1, GAPDHP75,
RPS23P10, PDCD6IPP2, RP11-484L7.2, ROR2, RP11-159J3.1, RP11-10O17.1, GAPDHP15, TRIM39, CTD-2046J7.1, USHBP1, STN1, FAM124A, GAPDHP52, SLC35E3, GAPDHP46, CCNB3P1, GAPDHP36, TMEM41A, GAPDHP65, AFG2A, RP11-694O4.1, C2orf81, FBXO48, ADAT2, GAPDHP72,
RP11-616K22.1, YWHAQP5, AC016712.1, ZNF891, AL354828.2, NKAP, RIMS2, HYPK, UQCRHL, CYB5R5, GRPEL2, CFAP97D1, SRFBP1, MTHFD2L, PIGL, GAPDHP24, FAM151B, HINFP, GAPDHP41, GAPDHP64, ZNF121, HYKK, PROS1, RP11-551L14.8, MARCKSL1P2,
ZNF383, ALKBH1, SLCO4A1, SLC9A4, GAPDHP66, MCF2L2, POFUT3, NSMCE2, LGALS3, STRC, PDZD7, F2RL3, PPP2R5E, PLD5, OTUD6B, ZIK1, PSMB4, GAPDHP21, GAPDHP62, ZNF70, PDE6A, GAPDHP40, C2orf92, EML6, KANK1,
GPLD1, GAPDHP27, MOGAT3, ZNF835, GAPDHP73, C6orf141, NUGGC, RP11-307A17.2, AP006285.2, KCTD19, GAPDHP28, ZBTB8B, KPTN, GAPDHP44, CCDC122, SPRY2, TAS2R19, ZNF66, POLR2C, RP4-765C7.2, PANK3, MAS1, GAPDHP70, SLC67A2
